Organism: Mus musculus
Source: miEAA, GO Annotations indirect mature

microRNAs (11):
- mmu-miR-125b-5p
- mmu-miR-181a-5p
- mmu-miR-200a-3p
- mmu-miR-200b-3p
- mmu-miR-200c-3p
- mmu-miR-23a-3p
- mmu-miR-27a-3p
- mmu-miR-29b-3p
- mmu-miR-429-3p
- mmu-miR-467a-5p
- mmu-miR-9-5p

microRNA set: post-embryonic camera-type eye morphogenesis (GO:0048597)
